Panel: Mitochondrial disease (part 1 of 2)
Species: Homo sapiens
Database: PanelApp Australia gene panels (green: diagnostic grade; amber: borderline; red: low evidence)
Description: This panel was developed by the Australian Genomics Mitochondrial Disease Flagship and was further refined by merging the panels used by VCGS and RMH. This panel contains: (1) disorders of oxidative phosphorylation (OXPHOS) subunits and their assembly factors, (2) defects of mitochondrial DNA, RNA and protein synthesis, (3) defects in the substrate-generating upstream reactions of OXPHOS, (4) defects in relevant cofactors and (5) defects in mitochondrial homeostasis (Mayr et al, 2015, PMID:25778941) as well as (6) a small number of other conditions that can mimic mitochondrial disorders. Please note the panel contains mitochondrially encoded genes. These may only be sequenced and analysed using particular assays such as mitochondrial genome sequencing or whole genome sequencing. Please check with the testing laboratory whether these genes are included in analysis. This panel has been compared against the Genomics England PanelApp Mitochondrial Disorders panel, and all discrepant gene classifications have been resolved with reciprocal feedback provided to Genomics England 23/03/2020. Updated following literature review 17/12/2025.
Parent terms: is a Metabolic disorders

Genes on the panel (442):
- COX11: green, (biallelic; Mitochondrial disease (MONDO:0044970), COX11-related) PMID:36030551
- MT-TD: green, (mitochondrial; Mitochondrial disease (MONDO:0044970), MT-TD-related) PMID:9811342 PMID:10488907
- SPG7: green, (both monoallelic and biallelic; Spastic paraplegia 7, autosomal recessive, MIM# 607259; Autosomal dominant optic atrophy, MONDO:0020250) PMID:9635427 PMID:9635427
- MRPS2: green, (biallelic; Combined oxidative phosphorylation deficiency 36, MIM# 617950) PMID:29576219 PMID:34991560
- CRLS1: green, (biallelic; Combined oxidative phosphorylation deficiency 57, MIM# 620167) PMID:35147173
- RMRP: green, (biallelic; Disorders of ribosomal biogenesis; cartilage-hair hypoplasia MONDO:0009595) PMID:29884839 PMID:38337186
- DNM2: green, (both monoallelic and biallelic (but biallelic mutations cause a more severe disease form); Centronuclear myopathy 1	160150	AD	3 Charcot-Marie-Tooth disease, axonal type 2M, MIM#	606482; Charcot-Marie-Tooth disease, dominant intermediate B, MIM#	606482)
- PTPMT1 (protein tyrosine phosphatase mitochondrial 1): green, (biallelic; Neurodevelopmental disorder with ataxia and brain abnormalities, MIM# 621199) PMID:39279645 PMID:37672386
- CPT1A: green, (biallelic; CPT deficiency, hepatic, type IA MIM#255120) PMID:25778941 PMID:12189492
- ETHE1: green, (biallelic; Ethylmalonic encephalopathy , MIM#602473) PMID:14732903 PMID:28933811
- IDH3A: green, (biallelic; Retinitis pigmentosa 90, MIM#619007) PMID:31012789 PMID:30478029
- NDUFA10: green, (biallelic; Mitochondrial complex I deficiency, nuclear type 22 - MIM#618243) PMID:21150889 PMID:26741492
- MRPL39: green, (biallelic; Combined oxidative phosphorylation deficiency-59 (COXPD59), MIM#620646)
- POLG: green, (both monoallelic and biallelic; Mitochondrial DNA depletion syndrome 4A (Alpers type) MIM#203700; Mitochondrial DNA depletion syndrome 4B (MNGIE type) MIM#613662) PMID:30451971
- TSFM: green, (biallelic; Combined oxidative phosphorylation deficiency 3, MIM# 610505) PMID:25037205 PMID:22499341
- APOO: amber, (x-linked; Mitochondrial disease, MONDO:0044970, APOO-related; Developmental delay) PMID:32439808 PMID:37649161
- SLC25A42: green, (biallelic; Metabolic crises, recurrent, with variable encephalomyopathic features and neurologic regression , MIM#618416) PMID:26541337 PMID:29327420
- AFG3L2: green, (both monoallelic and biallelic; Spastic ataxia 5, autosomal recessive (MIM#614487); Spinocerebellar ataxia 28 (MIM#610246)) PMID:29181157 PMID:26539208
- COX5A (cytochrome c oxidase subunit 5A): amber, (biallelic; Mitochondrial complex IV deficiency, nuclear type 20, MIM#619064; pulmonary arterial hypertension) PMID:28247525 PMID:35246835
- PNPLA8: green, (biallelic; Complex neurodevelopmental disorder, MONDO:0100038, PNPLA8-related; Mitochondrial myopathy with lactic acidosis (MIM#251950), AR) PMID:29681094 PMID:25512002
- FDXR: green, (biallelic; Auditory neuropathy and optic atrophy, MIM#617717; Neurodevelopmental disorder with mitochondrial abnormalities, optic atrophy, and developmental regression, MI) PMID:30250212 PMID:28965846
- NDUFC2: amber, (biallelic; Mitochondrial complex I deficiency, nuclear type 36, MIM#	619170) PMID:32969598
- MT-TC: amber, (mitochondrial; Mitochondrial disease (MONDO:0044970), MT-TC-related) PMID:8829635 PMID:9185178
- TTC19: green, (biallelic; Mitochondrial complex III deficiency, nuclear type 2, MIM#615157) PMID:21278747 PMID:23532514
- LARS2 (leucyl-tRNA synthetase 2, mitochondrial): green, (biallelic; Perrault syndrome 4; Hydrops, lactic acidosis, and sideroblastic anaemia, MIM# 617021) PMID:29205794 PMID:32423379
- COASY: green, (biallelic; Neurodegeneration with brain iron accumulation 6 MIM#615643; Pontocerebellar hypoplasia, type 12 MIM#618266) PMID:25778941 PMID:24360804
- VARS2: green, (biallelic; Combined oxidative phosphorylation deficiency 20; OMIM #615917) PMID:24827421 PMID:25058219
- MT-ATP6: green, (mitochondrial; Mitochondrial complex V (ATP synthase) deficiency, MONDO:0014471, MT-ATP6-related) PMID:40112238
- ATP5MC3: green, (monoallelic; Dystonia, early-onset, and/or spastic paraplegia, MIM#619681) PMID:34636445 PMID:34954817
- C2orf69: green, (biallelic; Combined oxidative phosphorylation deficiency-53 (COXPD53), MIM#619423) PMID:34038740 PMID:33945503
- SLC25A10: amber, (biallelic; Intractable epileptic encephalopathy; Mitochondrial DNA depletion syndrome 19, MIM# 618972) PMID:29211846
- AARS2: green, (biallelic; Combined oxidative phosphorylation deficiency 8 MIM#614096; Leukoencephalopathy, progressive, with ovarian failure MIM#615889) PMID:30706699 PMID:27839525
- COQ8B: green, (biallelic; Nephrotic syndrome, type 9 MIM#615573) PMID:24270420
- NDUFB11: green, (x-linked; Linear skin defects with multiple congenital anomalies 3, XLD (MIM#300952); MONDO:0010494) PMID:28050600 PMID:27488349
- SSBP1: green, (both monoallelic and biallelic; Optic atrophy with or without extraocular phenotypes; Optic atrophy-13 with retinal and foveal abnormalities, MIM#165510) PMID:31298765 PMID:31479473
- CIAO1: green, (biallelic; Multiple mitochondrial dysfunctions syndrome 10, MIM#620960) PMID:38411040 PMID:38196629
- PNPLA4: red, (x-linked; Mitochondrial disease (MONDO:0044970), PNPLA4-related) PMID:26741492
- RNF213: green, (monoallelic; Moyamoya disease, MONDO:0016820; pediatric arterial ischemic stroke, MONDO:0018585) PMID:37924258
- SLC25A36: green, (biallelic; Hyperinsulinemic hypoglycemia, familial, 8 - MIM#620211) PMID:34971397 PMID:34576089
- PTCD1: red, (biallelic; Cardiomyopathy MONDO:0004994, PTCD1-related) PMID:25058219
- SDHA: green, (both monoallelic and biallelic; Mitochondrial complex II deficiency, nuclear type 1, MIM# 252011; Cardiomyopathy, dilated, 1GG, MIM# 613642) PMID:10976639 PMID:27683074
- COA8: green, (biallelic; Mitochondrial complex IV deficiency, nuclear type 17, MIM#619061) PMID:25175347
- TMEM126A: green, (biallelic; Disorders of complex I subunits and assembly factors; autosomal recessive optic atrophy, OPA7 type MONDO:0013069) PMID:29884839 PMID:33879611
- XPNPEP3: red, (biallelic; Nephronophthisis-like nephropathy 1 MIM#613159) PMID:20179356 PMID:25778941
- MORC2: green, (monoallelic; Developmental delay, impaired growth, dysmorphic facies, and axonal neuropathy, MIM# 619090; Charcot-Marie-Tooth disease, axonal, type 2Z, MIM# 616688.)
- ATPAF2: red, (biallelic; Mitochondrial complex V (ATP synthase) deficiency, nuclear type 1, OMIM# 604273) PMID:14757859
- SLC19A3: green, (biallelic; Thiamine metabolism dysfunction syndrome 2 (biotin- or thiamine-responsive encephalopathy type 2), MIM# 607483) PMID:15871139 PMID:20065143
- STAT2: green, (biallelic; Immunodeficiency 44, MIM# 616636) PMID:23391734 PMID:26122121
- VCP: green, (monoallelic; inclusion body myopathy with Paget disease of bone and frontotemporal dementia MONDO:0000507; Disorders of mitochondrial protein quality control) PMID:29884839 PMID:35273561
- UQCC2: green, (biallelic; Mitochondrial complex III deficiency, nuclear type 7 - MIM#615824) PMID:24385928 PMID:28804536
- HADHB: green, (biallelic; Trifunctional protein deficiency MIM#609015) PMID:25778941 PMID:30682426
- COX16: amber, (biallelic; Mitochondrial complex IV deficiency, nuclear type 22, MIM# 619355; Hypertrophic cardiomyopathy) PMID:33169484
- MPC2: amber, (biallelic; mitochondrial pyruvate carrier deficiency, MONDO:0013877, MPC2-related) PMID:36417180
- SLIRP: red, (biallelic; Mitochondrial encephalomyopathy with complex I and IV deficiency) PMID:34426662
- MTX2: green, (biallelic; Mandibuloacral dysplasia progeroid syndrome, MIM# 619127) PMID:38250156 PMID:32917887
- HSD17B10: green, (x-linked; HSD10 mitochondrial disease, MIM# 300438)
- DAP3: green, (biallelic; Perrault syndrome 7, MIM# 621101) PMID:39701103
- HSPA9 (heat shock protein family A (Hsp70) member 9): green, (both monoallelic and biallelic; Anaemia, sideroblastic, 4, MIM# 182170; Even-plus syndrome, MIM# 616854) PMID:29884839 PMID:21123823
- ELAC2: green, (biallelic; Combined oxidative phosphorylation deficiency 17, MIM#615440) PMID:23849775 PMID:31045291
- MIEF2: red, (biallelic; Combined oxidative phosphorylation deficiency 49, MIM# 619024; Progressive muscle weakness) PMID:29361167
- DLD: green, (biallelic; Dihydrolipoamide dehydrogenase deficiency MIM#246900) PMID:3769994 PMID:8506365
- ATP5F1A (ATP synthase F1 subunit alpha): green, (monoallelic; Mitochondrial complex V (ATP synthase) deficiency, nuclear type 4A (MIM#620358); Combined oxidative phosphorylation deficiency 22 616045) PMID:23599390 PMID:23596069
- GARS1: green, (both monoallelic and biallelic; Mitochondrial disease (MONDO:0044970), GARS1-related; Spinal muscular atrophy, infantile, James type, MIM# 619042) PMID:17101916 PMID:22462675
- ACADSB: green, (biallelic; 2-methylbutyrylglycinuria MIM#610006) PMID:25778941 PMID:17945527
- COQ9: green, (biallelic; Coenzyme Q10 deficiency, primary, 5, MIM#614654) PMID:19375058 PMID:26081641
- COA5: red, (biallelic; Cardioencephalomyopathy, fatal infantile, due to cytochrome c oxidase deficiency 3 616500) PMID:21457908 PMID:36641477
- ACADS: amber, (biallelic; Acyl-CoA dehydrogenase, short-chain, deficiency of, MIM# 201470; MONDO:0008722) PMID:25778941 PMID:2808706
- MFN2: green, (both monoallelic and biallelic; Charcot-Marie-Tooth disease, axonal, type 2A2A 609260; Charcot-Marie-Tooth disease, axonal, type 2A2B, MIM# 617087) PMID:15064763 PMID:15549395
- DLAT: green, (biallelic; Pyruvate dehydrogenase E2 deficiency MIM#245348) PMID:34138529
- PTCD3: green, (biallelic; Combined oxidative phosphorylation deficiency-51, MIM#619057; Mental retardation) PMID:30607703 PMID:19427859
- SACS: green, (biallelic; Spastic ataxia, Charlevoix-Saguenay type, MIM#	270550) PMID:22307627 PMID:20876471
- NDUFS8: green, (biallelic; Mitochondrial complex I deficiency, nuclear type 2 MIM#618222) PMID:23430795 PMID:9837812
- SLC39A8: amber, (biallelic; Congenital disorder of glycosylation, type IIn	MIM#616721) PMID:29453449 PMID:27995398
- NDUFA3 (NADH:ubiquinone oxidoreductase subunit A3): green, (biallelic; Mitochondrial disease, MONDO:0044970,NDUFA3-related) PMID:41038977 PMID:39661167
- FASTKD2: green, (biallelic; Combined oxidative phosphorylation deficiency 44, MIM# 618855; FASTKD2-related infantile mitochondrial encephalomyopathy MONDO:0015632) PMID:18771761 PMID:28499982
- NFU1 (NFU1 iron-sulfur cluster scaffold): green, (biallelic; Multiple mitochondrial dysfunctions syndrome 1, MIM# 605711) PMID:21944046 PMID:22077971
- SLC52A2 (solute carrier family 52 member 2): green, (biallelic; Brown-Vialetto-Van Laere syndrome 2 MIM#614707) PMID:29053833 PMID:29193829
- COX20 (cytochrome c oxidase assembly factor COX20): green, (biallelic; Mitochondrial complex IV deficiency, nuclear type 11, MIM#619054) PMID:24202787 PMID:31079202
- HADH: green, (biallelic; 3-hydroxyacyl-CoA dehydrogenase deficiency MIM#231530) PMID:25778941 PMID:23430856
- COQ7: green, (biallelic; Coenzyme Q10 deficiency, primary, 8 MIM#616733) PMID:31240163
- DNA2: green, (both monoallelic and biallelic; Seckel syndrome 8, MIM#615807; Progressive external ophthalmoplegia with mitochondrial DNA deletions, autosomal dominant 6 MIM#615156) PMID:24389050 PMID:31045292
- CISD2: green, (biallelic; Wolfram syndrome 2 MIM#604928) PMID:29237418 PMID:28335035
- FASTKD5: green, (biallelic; Mitochondrial complex IV deficiency, nuclear type 24, MIM# 621431)
- MRPS7 (mitochondrial ribosomal protein S7): amber, (biallelic; Combined oxidative phosphorylation deficiency 34, MIM# 617872) PMID:25556185 PMID:36421788
- NADK2: green, (biallelic; 2,4-dienoyl-CoA reductase deficiency, MIM#	616034) PMID:24847004 PMID:29388319
- UQCRB: green, (biallelic; Mitochondrial complex III deficiency, nuclear type 3, MIM# 615158) PMID:23281071 PMID:28275242
- MT-TE: green, (mitochondrial; Mitochondrial disease (MONDO:0044970), MT-TE-related) PMID:8155739 PMID:21194154
- BOLA3: green, (biallelic; Multiple mitochondrial dysfunctions syndrome 2 with hyperglycinemia, MIM# 614299) PMID:30302924 PMID:29654549
- MICU1: green, (biallelic; Myopathy with extrapyramidal signs, MIM# 615673) PMID:24336167 PMID:29721912
- MTERF3: amber, (biallelic; Mitochondrial disease (MONDO:0044970), MTERF3-related) PMID:40543543
- COX6A1: green, (biallelic; Charcot Marie Tooth disease, recessive intermediate D, MIM# 616039; MONDO:0014467) PMID:25152455 PMID:26302975
- TRIT1: green, (biallelic; Combined oxidative phosphorylation deficiency 35, MIM#617873) PMID:32088416 PMID:24901367
- COQ5: green, (biallelic; Coenzyme Q10 deficiency, primary, 9 MIM#619028) PMID:29044765 PMID:37599337
- POLRMT: green, (both monoallelic and biallelic; Combined oxidative phosphorylation deficiency 55, MIM# 619743; intellectual disability) PMID:33602924
- MTPAP: green, (biallelic; Spastic ataxia 4, autosomal recessive 613672; Lethal encephalopathy) PMID:20970105 PMID:25008111
- AFG2A: green, (biallelic; Epilepsy, hearing loss, and mental retardation syndrome MIM#616577) PMID:30009132 PMID:29343804
- ETFDH (electron transfer flavoprotein dehydrogenase): green, (biallelic; Glutaric acidemia IIC MIM#231680; Multiple acyl-CoA dehydrogenase deficiency (MADD)) PMID:19249206 PMID:17412732
- GATC: red, (biallelic; Mitochondrial cardiomyopathy) PMID:30283131
- NNT: green, (biallelic; Glucocorticoid deficiency 4, with or without mineralocorticoid deficiency MIM#614736) PMID:26309815 PMID:22634753
- CLPP: green, (biallelic; Perrault syndrome 3, MIM# 614129) PMID:23541340 PMID:27087618
- SFXN4: green, (biallelic; Combined oxidative phosphorylation deficiency 18, MIM#615578) PMID:24119684 PMID:31059822
- MPV17: green, (biallelic; Charcot-Marie-Tooth disease, axonal, type 2EE, MIM# 618400) PMID:22508010 PMID:26437932
- SLC25A26: green, (biallelic; Combined oxidative phosphorylation deficiency 28, MIM# 616794) PMID:26522469
- HIBCH: green, (biallelic; 3-hydroxyisobutryl-CoA hydrolase deficiency, MIM# 250620) PMID:26026795 PMID:25251209
- RMND1: green, (biallelic; Combined oxidative phosphorylation deficiency 11 MIM#614922) PMID:18835491 PMID:23022099
- COA6: green, (biallelic; Mitochondrial complex IV deficiency, nuclear type 13, MIM# 616501; Cardioencephalomyopathy, fatal infantile, MONDO:0014668) PMID:24549041 PMID:25339201
- SARS2: green, (biallelic; Hyperuricemia, pulmonary hypertension, renal failure, and alkalosis, MIM#613845) PMID:33751860 PMID:24034276
- PRKN: green, (biallelic; Disorders of mitochondrial protein quality control; Parkinson disease MONDO:0005180) PMID:29884839 PMID:38069350
- UQCRQ: amber, (biallelic; Mitochondrial complex III deficiency, nuclear type 4, MIM# 615159) PMID:18439546
- OXA1L: green, (biallelic; OXA1L-related combined oxidative phosphorylation deficiency MONDO:0000732) PMID:30201738 PMID:40551575
- NDUFA5: green, (biallelic; Mitochondrial disease, MONDO:0044970, NDUFA5-related) PMID:41916321
- MT-CO1: green, (mitochondrial; Mitochondrial respiratory chain complex deficiency, MONDO:0000066, MT-CO1-related) PMID:30743023 PMID:39460813
- HCCS: green, (x-linked; Linear skin defects with multiple congenital anomalies 1, MIM# 309801) PMID:17033964 PMID:30068298
- AIFM1: green, (x-linked; Combined oxidative phosphorylation deficiency 6, 300816; Cowchock syndrome, 310490)
- NDUFA12: green, (biallelic; Mitochondrial complex I deficiency, nuclear type 23 618244) PMID:21617257 PMID:33715266
- PDSS2: green, (biallelic; Coenzyme Q10 deficiency, primary, 3 MIM#614652) PMID:29032433 PMID:25349199
- DGUOK (deoxyguanosine kinase): green, (biallelic; Mitochondrial DNA depletion syndrome 3 (hepatocerebral type), MIM# 251880; Portal hypertension, noncirrhotic, 1, MIM# 617068)
- MPC1: green, (biallelic; Mitochondrial pyruvate carrier deficiency, MIM# 614741) PMID:22628558 PMID:34873722
- MTRFR: green, (biallelic; Spastic paraplegia 55, autosomal recessive, MIM#615035; Combined oxidative phosphorylation deficiency 7, MIM# 613559) PMID:23188110 PMID:24080142
- SUPV3L1: green, (biallelic; Mitochondrial disease, MONDO:0044970, SUPV3L1-related) PMID:39596606 PMID:35023579
- TRMT5: green, (biallelic; Combined oxidative phosphorylation deficiency 26, MIM# 616539) PMID:26189817 PMID:35342985
- PET117: red, (biallelic; Mitochondrial complex IV deficiency, nuclear type 19, MIM#619063; Developmental delay) PMID:28386624
- MT-TF: green, (mitochondrial; Mitochondrial disease (MONDO:0044970), MT-TF-related) PMID:14659412 PMID:9771776
- COQ6: green, (biallelic; Coenzyme Q10 deficiency, primary, 6 MIM#614650) PMID:28125198
- COX10: green, (biallelic; Mitochondrial complex IV deficiency, nuclear type 3, MIM# 619046) PMID:10767350 PMID:12928484
- ERAL1 (Era like 12S mitochondrial rRNA chaperone 1): amber, (biallelic; Perrault syndrome 6, MIM#	617565) PMID:28449065
- COX4I1: green, (biallelic; Mitochondrial complex IV deficiency, nuclear type 16, MIM#619060; regression) PMID:28766551 PMID:22592081
- DNM1L: green, (both monoallelic and biallelic; Encephalopathy, lethal, due to defective mitochondrial peroxisomal fission 1, MONDO:0013726)
- GPT2: green, (biallelic; Neurodevelopmental disorder with microcephaly and spastic paraplegia, MIM# 616281) PMID:27601654 PMID:25758935
- NUP62: red, (biallelic; Leigh syndrome, MONDO:0009723)
- ERCC6L2: red, (biallelic; Bone marrow failure syndrome 2, MIM#615715) PMID:29987015 PMID:24507776
- MT-TR: green, (mitochondrial; mitochondrial disease (MONDO:0044970), MT-TR-related) PMID:15286228 PMID:17588757
- ATP5ME: amber, (biallelic; Mitochondrial disease (MONDO:0044970), ATP5ME-related) PMID:42403019
- HADHA: green, (biallelic; LCHAD deficiency MIM#609016; Trifunctional protein deficiency MIM#609015) PMID:25778941 PMID:7811722
- NDUFAF3: green, (biallelic; Mitochondrial complex I deficiency, nuclear type 18 - MIM#618240) PMID:27986404 PMID:29344937
- PRDX3 (peroxiredoxin 3): green, (biallelic; Cerebellar ataxia MONDO:0000437, PRDX3-related) PMID:33889951
- FARS2: green, (biallelic; combined oxidative phosphorylation defect type 14 MONDO:0013986; hereditary spastic paraplegia 77 MONDO:0014882) PMID:30250868 PMID:30177229
- IDH2: green, (monoallelic; D-2-hydroxyglutaric aciduria 2 MIM#613657) PMID:25778941 PMID:27142242
- MRM2: green, (biallelic; Mitochondrial DNA depletion syndrome 17, MIM# 	618567) PMID:28973171 PMID:36002240
- GLRX5: green, (biallelic; Anaemia, sideroblastic, 3, pyridoxine-refractory, MIM# 616860)
- PDHX (pyruvate dehydrogenase complex component X): green, (biallelic; Lactic acidaemia due to PDX1 deficiency MIM#245349) PMID:20002125 PMID:34873726
- RRM2B: green, (biallelic; Mitochondrial DNA depletion syndrome 8A (encephalomyopathic type with renal tubulopathy) MIM#612075; Mitochondrial DNA depletion syndrome 8B (MNGIE type) MIM#61) PMID:32827185 PMID:24741716
- SURF1: green, (biallelic; Charcot-Marie-Tooth disease, type 4K MIM#616684; Mitochondrial complex IV deficiency, nuclear type 1 MIM#220110) PMID:9843204 PMID:9837813
- NARS2: green, (biallelic; Combined oxidative phosphorylation deficiency 24 - MIM#616239; Deafness, autosomal recessive 94 - MIM#618434) PMID:25385316 PMID:25807530
- NDUFAF2: green, (biallelic; Mitochondrial complex I deficiency, nuclear type 10 - MIM#618233) PMID:33528536 PMID:34364746
- SLC52A3: green, (biallelic; Brown-Vialetto-Van Laere syndrome 1 MIM#211530) PMID:29053833 PMID:29193829
- LETM1: green, (biallelic; Childhood-onset neurodegeneration with multisystem involvement due to mitochondrial dysfunction (CONDMIM), MIM#620089) PMID:36055214
- C1QBP: green, (biallelic; Combined oxidative phosphorylation deficiency 33, MIM# 617713) PMID:28942965
- MRPS28: red, (biallelic; Intrauterine growth retardation; developmental delay) PMID:30566640
- MT-ND4: green, (mitochondrial; Mitochondrial disease (MONDO:0044970), MT-ND4-related) PMID:12707444 PMID:16120329
- NFS1: green, (biallelic; Combined oxidative phosphorylation deficiency 52, MIM#619386; Complex II/III deficiency) PMID:24498631 PMID:33457206
- NDUFA2: green, (biallelic; Mitochondrial complex I deficiency, nuclear type 13 - MIM#618235) PMID:28857146 PMID:32154054
- PAM16: green, (biallelic; autosomal recessive spondylometaphyseal dysplasia, Megarbane type MONDO:0013223; Disorders of mitochondrial protein import) PMID:29884839 PMID:24786642
- ISCA2: green, (biallelic; Multiple mitochondrial dysfunctions syndrome 4, MIM# 616370) PMID:25539947 PMID:29297947
- CHCHD2: green, (monoallelic; Parkinson disease 22, autosomal dominant MIM#616710) PMID:32068847 PMID:25662902
- COX7B: green, (x-linked; Linear skin defects with multiple congenital anomalies 2, MIM#300887) PMID:23122588
- ATAD3A: green, (both monoallelic and biallelic; Harel-Yoon syndrome, MIM# 617183; Pontocerebellar hypoplasia, hypotonia, and respiratory insufficiency syndrome, neonatal lethal (PHRINL SYNDROME), MIM# 618810) PMID:27640307 PMID:32004445
- NDUFS4: green, (biallelic; Mitochondrial complex I deficiency, nuclear type 1, 252010; Leigh syndrome, MIM#252010) PMID:10944442 PMID:27079373
- TPK1: green, (biallelic; Thiamine metabolism dysfunction syndrome 5 (episodic encephalopathy type), MIM# 614458) PMID:22152682 PMID:33626592
- ISCA1: green, (biallelic; Multiple mitochondrial dysfunctions syndrome 5, MIM#	617613) PMID:28356563 PMID:32092383
- PDSS1: green, (biallelic; Coenzyme Q10 deficiency, primary, 2 MIM#614651) PMID:17332895 PMID:22494076
- MT-CO3: green, (mitochondrial; Mitochondrial disease MONDO:0044970, MT-CO3-related) PMID:20525945 PMID:11063732
- TMEM65: amber, (biallelic; Mitochondrial disease, MONDO:0044970, TMEM65-related) PMID:28295037 PMID:41980949
- P4HTM: amber, (biallelic; Hypotonia, hypoventilation, impaired intellectual development, dysautonomia, epilepsy, and eye abnormalities; OMIM #618493) PMID:25078763 PMID:30940925
- SLC25A1: green, (biallelic; Combined D-2- and L-2-hydroxyglutaric aciduria MIM#: 615182, MONDO:0014072; Myasthenic syndrome, congenital, 23, presynaptic, MIM#618197, MONDO:0032596) PMID:26870663 PMID:31527857
- RARS2: green, (biallelic; Pontocerebellar hypoplasia, type 6, MIM# 611523) PMID:17847012 PMID:25809939
- MT-ND3: green, (mitochondrial; Mitochondrial disease (MONDO:0044970), MT-ND3-related) PMID:1928099 PMID:14705112
- HK1: green, (monoallelic; Neurodevelopmental disorder with visual defects and brain anomalies, MIM#	618547) PMID:40469904 PMID:38617198
- NDUFA13: green, (biallelic; Mitochondrial complex I deficiency, nuclear type 28, MIM# 618249) PMID:25901006 PMID:32722639
- PYROXD2: red, (biallelic; Mitochondrial disease, MONDO:0044970) PMID:35055180
- MRPL44: green, (biallelic; Combined oxidative phosphorylation deficiency 16, MIM# 615395) PMID:23315540 PMID:25797485
- COX4I2: red, (biallelic; Exocrine pancreatic insufficiency, dyserythropoietic anemia, and calvarial hyperostosis, MIM#612714) PMID:19268275 PMID:22730437
- GCSH: green, (biallelic; Multiple mitochondrial dysfunctions syndrome 7, MIM#	620423) PMID:33890291 PMID:36190515
- IDH3B (isocitrate dehydrogenase (NAD(+)) 3 non-catalytic subunit beta): amber, (biallelic; Retinitis pigmentosa 46, MIM# 612572) PMID:18806796 PMID:31736247
- ABCB7 (ATP binding cassette subfamily B member 7): green, (x-linked; Anaemia, sideroblastic, with ataxia, MIM# 301310) PMID:10196363 PMID:10196363
- ATP5PO: green, (biallelic; Mitochondrial complex V (ATP synthase) deficiency, nuclear type 7, MIM# 620359) PMID:34954817 PMID:35621276
- NDUFB7: green, (biallelic; Mitochondrial complex I deficiency nuclear type 39 (MC1DN39), MIM#620135) PMID:33502047 PMID:27626371
- COX8A: red, (biallelic; Mitochondrial complex IV deficiency, nuclear type 15, MIM#619059) PMID:26685157
- ATP5MK: amber, (biallelic; Mitochondrial complex V (ATP synthase) deficiency, nuclear type 6 MIM#618683) PMID:29917077 PMID:30240627
- PARS2: green, (biallelic; Epileptic encephalopathy, early infantile, 75, MIM# 618437) PMID:29410512 PMID:28077841
- UQCC3: amber, (biallelic; Mitochondrial complex III deficiency, nuclear type 9, MIM# 616111) PMID:25008109 PMID:28804536
- FLAD1: green, (biallelic; Lipid storage myopathy due to flavin adenine dinucleotide synthetase deficiency MIM#255100) PMID:34454814 PMID:34718578
- MT-TS1: green, (mitochondrial; Mitochondrial disease (MONDO:0044970), MT-TS1-related) PMID:7669057 PMID:9778262
- NDUFA11: amber, (biallelic; Mitochondrial complex I deficiency, nuclear type 14, MIM#618236) PMID:18306244 PMID:31074871
- PITRM1: green, (biallelic; Spinocerebellar ataxia-30 (SCAR30), MIM#619405; intellectual disability) PMID:26697887 PMID:29764912
- CMPK2: amber, (biallelic; bilateral striopallidodentate calcinosis, MONDO:0008947, CMPK2-related) PMID:36443312
- COXFA4: green, (biallelic; Mitochondrial complex IV deficiency, nuclear type 21, MIM#619065; Leigh syndrome) PMID:30361421 PMID:28988874
- COX6B1: green, (biallelic; Mitochondrial complex IV deficiency, nuclear type 7, MIM# 619051) PMID:18499082 PMID:24781756
- PDHA1: green, (x-linked; Pyruvate dehydrogenase E1-alpha deficiency - MIM#312170) PMID:8504309
- PLA2G6: green, (biallelic; Infantile neuroaxonal dystrophy 1 MIM#256600; Neurodegeneration with brain iron accumulation 2B	MIM#610217) PMID:25348461 PMID:26001724
- ECHS1: green, (biallelic; Leigh syndrome MONDO:0009723) PMID:26000322 PMID:25393721
- MIEF1: red, (monoallelic; Optic atrophy 14 (MIM#620550)) PMID:33632269
- LIPT1: green, (biallelic; Lipoyltransferase 1 deficiency, MIM#616299; Leigh-like presentation)
- TANGO2: green, (biallelic; Metabolic encephalomyopathic crises, recurrent, with rhabdomyolysis, cardiac arrhythmias, and neurodegeneration, MIM#	616878)
- COQ8A: green, (biallelic; Coenzyme Q10 deficiency, primary, 4 MIM#612016) PMID:32337771
- GPD1: green, (biallelic; Disorders of mitochondrial shuttles and carriers; transient infantile hypertriglyceridemia and hepatosteatosis MONDO:0013771) PMID:29884839 PMID:35988808
- HLCS: green, (biallelic; Holocarboxylase synthetase deficiency, MIM# 253270)
- HSPD1: green, (both monoallelic and biallelic; Leukodystrophy, hypomyelinating, 4, MIM# 612233; Spastic paraplegia 13, autosomal dominant, MIM# 605280) PMID:18571143 PMID:27405012
- COX15: green, (biallelic; Mitochondrial complex IV deficiency, nuclear type 6, MIM# 615119) PMID:33746038 PMID:32232962
- RANBP2: green, (monoallelic; {Encephalopathy, acute, infection-induced, 3, susceptibility to} MIM#608033)
- EARS2: green, (biallelic; Leigh syndrome MONDO:0009723; Combined oxidative phosphorylation deficiency 12 MIM#614924) PMID:22492562 PMID:23008233
- DNAJA3: amber, (biallelic; Mitochondrial disease, MONDO:0044970, DNAJA3-related) PMID:34750646 PMID:30770860
- MT-TA: green, (mitochondrial; Mitochondrial disease (MONDO:0044970), MT-TA-related) PMID:11715067 PMID:17825557
- MT-TN: green, (mitochondrial; mitochondrial disease MONDO:0044970, MT-TN related)
- QRSL1: green, (biallelic; Combined oxidative phosphorylation deficiency 40 MIM#618835) PMID:26741492 PMID:29440775
- TRMT10C: green, (biallelic; Combined oxidative phosphorylation deficiency 30, MIM# 616974) PMID:27132592 PMID:33886802
- MRPS22 (mitochondrial ribosomal protein S22): green, (biallelic; Combined oxidative phosphorylation deficiency 5, MIM# 611719) PMID:17873122 PMID:25663021
- TFAM: green, (biallelic; Mitochondrial DNA depletion syndrome 15 (hepatocerebral type)	MIM#617156) PMID:27448789 PMID:29021295
- CHCHD4: red, (biallelic; Mitochondrial disease, MONDO:0044970, CHCHD4-related) PMID:41981912 PMID:26004228
- TMEM70: green, (biallelic; Mitochondrial complex V (ATP synthase) deficiency, nuclear type 2, MIM# 614052) PMID:18953340 PMID:21147908
- PTRH2: green, (biallelic; Miscellaneous disorders associated with mitochondrial dysfunction; neurologic, endocrine, and pancreatic disease, multisystem, infantile-onset 1 MONDO:8000012) PMID:29884839 PMID:37239392
- SLC25A46 (solute carrier family 25 member 46): green, (biallelic; Neuropathy, hereditary motor and sensory, type VIB, MIM# 616505; Pontocerebellar hypoplasia, type 1E, MIM# 619303) PMID:30178502 PMID:26168012
- MT-CYB: green, (mitochondrial; mitochondrial respiratory chain complex deficiency, MONDO:0000066, MT-CYB-related) PMID:39858655 PMID:34804306
- CARS2: green, (biallelic; Combined oxidative phosphorylation deficiency 27, MIM# 616672; MONDO:0014728) PMID:25361775 PMID:25787132
- PRORP: green, (biallelic; Combined oxidative phosphorylation deficiency 54, MIM#	619737)
- TXN2: amber, (biallelic; Combined oxidative phosphorylation deficiency 29, MIM# 616811) PMID:26626369 PMID:12529397
- ACAT1: green, (biallelic; Alpha-methylacetoacetic aciduria	MIM#203750) PMID:31268215 PMID:25778941
- UQCRH: amber, (biallelic; Mitochondrial complex III deficiency, nuclear type 11, MIM#620137) PMID:34750991
- VPS13D (vacuolar protein sorting 13 homolog D): green, (biallelic; Spinocerebellar ataxia, autosomal recessive 4, MIM# 607317) PMID:29604224 PMID:29518281
